MAD2L1BP
Homo sapiens, miEAA, NPInter precursor

microRNAs (2):
hsa-mir-30c-1, hsa-mir-320a
